cardiac conduction system development
Danio rerio, FishEnrichr library Phenotype GeneRIF Predicted zscore

Set type: genes predicted for the term from their co-expression with genes already linked to it

Genes (42):
- avpr1ab (arginine vasopressin receptor 1Ab)
- tbx20 (T-box transcription factor 20)
- mul2 (mitochondrial E3 ubiquitin protein ligase 2)
- ldb2a (LIM domain binding 2a)
- kcnip3b (potassium voltage-gated channel interacting protein 3b)
- trim63a (tripartite motif containing 63a)
- pgk1 (phosphoglycerate kinase 1)
- mcamb (melanoma cell adhesion molecule b)
- lrrc39 (leucine rich repeat containing 39)
- pth4 (parathyroid hormone 4)
- rnf207b (ring finger protein 207b)
- cdx1b (caudal type homeobox 1 b)
- kcnh6a (potassium voltage-gated channel subfamily H member 6a)
- popdc2 (popeye domain cAMP effector 2)
- tnnt2a (troponin T type 2a (cardiac))
- smad9 (SMAD family member 9)
- hspb11 (heat shock protein, alpha-crystallin-related, b11)
- aqp8a.1 (aquaporin 8a, tandem duplicate 1)
- olfm1b (olfactomedin 1b)
- galr2b (galanin receptor 2b)
- mef2ca (myocyte enhancer factor 2ca)
- opn4.1 (opsin 4.1)
- actc2 (actin, alpha, cardiac muscle 2)
- cmlc1 (cardiac myosin light chain-1)
- hspb7 (heat shock protein family B (small) member 7)
- abrab (actin binding Rho activating protein b)
- nkx2-5 (NK2 homeobox 5)
- plekha7a (pleckstrin homology domain containing A7a)
- mustn1b (musculoskeletal, embryonic nuclear protein 1b)
- wnt2ba (wingless-type MMTV integration site family, member 2Ba)
- nppb (natriuretic peptide B)
- mylk3 (myosin light chain kinase 3)
- hsp90aa1.2 (heat shock protein 90 alpha family class A member 1, tandem duplicate 2)
- avpr1aa (arginine vasopressin receptor 1Aa)
- gata5 (GATA binding protein 5)
- nppa (natriuretic peptide A)
- msrb3 (methionine sulfoxide reductase B3)
- ppp2r3a (protein phosphatase 2, regulatory subunit B'', alpha)
- bmp10 (bone morphogenetic protein 10)
- gpib (glucose-6-phosphate isomerase b)
- tbx5a (T-box transcription factor 5a)
- tgfb2 (transforming growth factor, beta 2)
